Relations of Homo sapiens CSTB in curated interaction databases, through Pathway Commons

CSTB interacts with AAR2 (BioGRID) [PMID 28515276]; ABCE1 (BioGRID) [PMID 25659154]; AKT1 (IntAct/BioGRID) [PMID 34591612]; ANXA7 (BioGRID) [PMID 35831314]; ARHGAP31 (IntAct/BioGRID) [PMID 32203420]; ARHGAP35 (IntAct/BioGRID) [PMID 32203420]; ARHGDIA (BioGRID) [PMID 24981860]; AURKC (IntAct/BioGRID) [PMID 32707033]; BAG3 (BioGRID) [PMID 23824909]; BIRC3 (BioGRID) [PMID 30948266]; BRD4 (BioGRID) [PMID 35987950]; CCNF (BioGRID) [PMID 36114006]; CCP110 (IntAct) [PMID 35709258]; CFTR (IntAct/BioGRID) [PMID 17110338, 29924966, 36012204]; CST3 (BioGRID) [PMID 1996959]; CSTA (IntAct) [PMID 11152132]; CTSB (BioGRID/HPRD) [PMID 11514663, 14503883, 26208400]; CTSD (HPRD) [PMID 3261170]; CTSF (BioGRID) [PMID 33961781]; CTSH (BioGRID/HPRD) [PMID 11514663, 33961781]; CTSL (BioGRID/HPRD) [PMID 11514663, 33961781]; CTSO (BioGRID) [PMID 33961781]; CUL3 (IntAct/BioGRID) [PMID 21145461]; CYCS (BioGRID) [PMID 24981860]; DCUN1D1 (IntAct/BioGRID) [PMID 21145461].
CSTB interacts with DDRGK1 (BioGRID) [PMID 32807901]; DDTL (BioGRID) [PMID 24981860]; DET1 (BioGRID) [PMID 37689310]; DPP7 (BioGRID) [PMID 22863883]; DUSP13A (BioGRID) [PMID 27432908]; DUSP13B (BioGRID) [PMID 27432908]; E2F4 (BioGRID) [PMID 35253629]; ECT2 (BioGRID) [PMID 22990118]; EFTUD2 (BioGRID) [PMID 28515276]; EPB41 (IntAct) [PMID 17353931]; FLNB (BioGRID) [PMID 22939629]; GABARAP (IntAct) [PMID 20562859]; GABARAPL1 (IntAct) [PMID 20562859]; GSTT1 (BioGRID) [PMID 26344197]; H3C1 (BioGRID) [PMID 20075068, 26527279]; H3C10 (BioGRID) [PMID 20075068, 26527279]; H3C11 (BioGRID) [PMID 20075068, 26527279]; H3C12 (BioGRID) [PMID 20075068, 26527279]; H3C2 (BioGRID) [PMID 20075068, 26527279]; H3C3 (BioGRID) [PMID 20075068, 26527279]; H3C4 (BioGRID) [PMID 20075068, 26527279]; H3C6 (BioGRID) [PMID 20075068, 26527279]; H3C7 (BioGRID) [PMID 20075068, 26527279]; H3C8 (BioGRID) [PMID 20075068, 26527279]; HEXIM1 (BioGRID) [PMID 29845934].
CSTB interacts with HLA-B (IntAct) [PMID 17353931]; HSPA8 (BioGRID) [PMID 32687490]; INS (BioGRID) [PMID 32457219]; IRAK4 (IntAct/BioGRID) [PMID 32707033]; JUN (IntAct) [PMID 25609649]; KIF23 (BioGRID) [PMID 31586073]; LARP7 (BioGRID) [PMID 29845934]; LGALS9 (BioGRID) [PMID 31995728]; LGMN (IntAct) [PMID 25630877]; LIN54 (IntAct) [PMID 17531812]; LOXL2 (BioGRID) [PMID 31409639]; LRRK2 (IntAct/BioGRID) [PMID 31046837]; MAP1LC3A (IntAct) [PMID 20562859]; MAPT (IntAct) [PMID 35063084]; MAT2A (BioGRID) [PMID 22939629]; MCM2 (BioGRID) [PMID 25963833]; MDH1 (BioGRID) [PMID 24981860]; MTPN (BioGRID) [PMID 24981860]; MYC (BioGRID) [PMID 35013218]; MYCN (BioGRID) [PMID 35013218]; NAA40 (BioGRID) [PMID 33916271]; NBR1 (BioGRID) [PMID 33545068]; NUDC (BioGRID) [PMID 22939629]; NUDT19 (BioGRID) [PMID 35831314]; NUP35 (BioGRID) [PMID 32344865].
CSTB interacts with NUP43 (BioGRID) [PMID 32344865]; PCMT1 (BioGRID) [PMID 26344197]; PDCD6 (BioGRID) [PMID 26344197]; PDIK1L (IntAct/BioGRID) [PMID 32707033]; PIH1D1 (BioGRID) [PMID 28515276]; PINX1 (IntAct) [PMID 17353931]; PLEKHA4 (BioGRID) [PMID 31091453]; PRKN (BioGRID) [PMID 35987950]; PRPF8 (BioGRID) [PMID 28515276]; PTPN11 (BioGRID) [PMID 33961781]; RACGAP1 (BioGRID) [PMID 32203420]; RAD21 (BioGRID) [PMID 22145905]; RPS28 (BioGRID) [PMID 24981860]; RUFY1 (BioGRID) [PMID 36282215]; SARNP (BioGRID) [PMID 22863883]; SEC14L2 (BioGRID) [PMID 35831314]; SEC24A (BioGRID) [PMID 22939629]; SPRY2 (IntAct/BioGRID) [PMID 21900206]; TBCA (BioGRID) [PMID 24981860]; TGOLN2 (BioGRID) [PMID 35696571]; TNIP2 (BioGRID) [PMID 27609421]; TRIM24 (IntAct/BioGRID) [PMID 24981860]; TRIM67 (BioGRID) [PMID 36215168]; UFL1 (BioGRID) [PMID 32807901]; VHL (IntAct/BioGRID) [PMID 17353931].
CSTB interacts with ZRANB1 (BioGRID) [PMID 35944360].